Structure: pineal primordium
Species: Mus musculus
Database: Alliance of Genome Resources curated wild-type expression
Identifier: EMAPA:18544
Parent terms: part of epithalamus
Aspect: anatomical structure

Genes expressed here (21):
- Bmp4 (bone morphogenetic protein 4): (TS23, RNA in situ) PMID:21267068
- Cp (ceruloplasmin): (TS23, RNA in situ) PMID:21267068
- Eif2b1 (eukaryotic translation initiation factor 2B, subunit alpha): (TS23, RNA in situ) PMID:21267068
- Esm1 (endothelial cell-specific molecule 1): (TS23, RNA in situ) PMID:21267068
- Gpx7 (glutathione peroxidase 7): (TS23, RNA in situ) PMID:21267068
- Jag1 (jagged 1): (TS23, RNA in situ) PMID:21267068
- Lypd1 (Ly6/Plaur domain containing 1): (TS23, RNA in situ) PMID:21267068
- Mcc (mutated in colorectal cancers): (TS23, RNA in situ) PMID:21267068
- Neurod1 (neurogenic differentiation 1): (TS23, RNA in situ) PMID:21267068
- Neurod4 (neurogenic differentiation 4): (TS23, RNA in situ) PMID:21267068
- Pax6 (paired box 6): (TS23, RNA in situ) PMID:1687460
- Pcbp3 (poly(rC) binding protein 3): (TS23, RNA in situ) PMID:21267068
- Rgs2 (regulator of G-protein signaling 2): (TS23, RNA in situ) PMID:21267068
- Rspo2 (R-spondin 2): (TS23, RNA in situ) PMID:17035101
- Rspo3 (R-spondin 3): (TS23, RNA in situ) PMID:17035101
- Setdb2 (SET domain, bifurcated 2): (TS23, RNA in situ) PMID:21267068
- Sphkap (SPHK1 interactor, AKAP domain containing): (TS23, RNA in situ) PMID:21267068
- Tpbg (trophoblast glycoprotein): (TS23, RNA in situ) PMID:21267068
- Tph1 (tryptophan hydroxylase 1): (TS23, immunohistochemistry) PMID:19181488; (TS23, RNA in situ) PMID:17182745; 1 more
- Wnt2b (wingless-type MMTV integration siteWNT): (TS23, RNA in situ) PMID:15164427
- Zfp24 (zinc finger protein 24): (TS23, RNA in situ) PMID:18096443
